# TG(20:1(11Z)/20:5(5Z,8Z,11Z,14Z,17Z)/24:1(15Z))

Organism: Homo sapiens
Source: Harmonizome dataset HMDB Metabolites of Enzymes
Set type: metabolite
Association: protein-metabolite associations by manual literature curation
Measurement: association by literature curation

Genes (34):
- APOA1 (apolipoprotein A1)
- APOA4 (apolipoprotein A4)
- APOA5 (apolipoprotein A5)
- APOB (apolipoprotein B)
- APOC3 (apolipoprotein C3)
- APOE (apolipoprotein E)
- CD36 (CD36 molecule (CD36 blood group))
- CEL (carboxyl ester lipase)
- CES1 (carboxylesterase 1)
- CETP (cholesteryl ester transfer protein)
- CPT1A (carnitine palmitoyltransferase 1A)
- CPT1B (carnitine palmitoyltransferase 1B)
- CPT2 (carnitine palmitoyltransferase 2)
- DGAT1 (diacylglycerol O-acyltransferase 1)
- DGAT2 (diacylglycerol O-acyltransferase 2)
- LIPA (lipase A, lysosomal acid type)
- LIPC (lipase C, hepatic type)
- LIPE (lipase E, hormone sensitive type)
- LIPF (lipase F, gastric type)
- LIPG (lipase G, endothelial type)
- LPL (lipoprotein lipase)
- MGLL (monoglyceride lipase)
- MOGAT1 (monoacylglycerol O-acyltransferase 1)
- MOGAT2 (monoacylglycerol O-acyltransferase 2)
- MOGAT3 (monoacylglycerol O-acyltransferase 3)
- MTTP (microsomal triglyceride transfer protein)
- P4HB (prolyl 4-hydroxylase subunit beta)
- PLB1 (phospholipase B1)
- PNLIP (pancreatic lipase)
- PNLIPRP1 (pancreatic lipase related protein 1)
- PNLIPRP2 (pancreatic lipase related protein 2 (gene/pseudogene))
- PNPLA3 (patatin like domain 3, 1-acylglycerol-3-phosphate O-acyltransferase)
- PNPLA4 (patatin like domain 4, phospholipase and triacylglycerol lipase)
- SLC27A1 (solute carrier family 27 member 1)

Link: http://www.hmdb.ca/metabolites/HMDB50797
